KLHL35 (Homo sapiens): relations recorded in MSigDB transcription factor motif sets

KLHL35 has its expression controlled by ELK1; HIF1A; MAX; MYB; MYC; TAL1; TCF3; TCF4; TFDP1.